Organism: Mus musculus
Source: Gene Ontology annotations
Aspect: biological process
Evidence codes: IDA direct assay; IEA electronic annotation; IMP mutant phenotype; ISO sequence orthology; ISS sequence or structural similarity

Genes annotated directly (10):
- Opn5 (opsin 5): involved in, IMP (occurs in corneal epithelial cell) PMID:40700017
- Ddr2 (discoidin domain receptor family, member 2): involved in, ISO; IEA
- Dsc2 (desmocollin 2): involved in, IMP PMID:31967937; IEA; ISO
- Tincr (TINCR ubiquitin domain containing): involved in, IMP PMID:34351912
- Hmgb1 (high mobility group box 1): involved in, IDA PMID:16365390
- Dmtn (dematin actin binding protein): involved in, IMP PMID:18505823
- Ccl2 (C-C motif chemokine ligand 2): involved in, ISO; IEA
- Ccn4 (cellular communication network factor 4): involved in, IMP PMID:29330021
- Reg3g (regenerating islet-derived 3 gamma): involved in, IDA PMID:22727489
- Reg3a (regenerating islet-derived 3 alpha): involved in, IDA PMID:22727489

Genes annotated directly: involved in, ISO (10):
- Insl3 (insulin-like 3)
- Cldn4 (claudin 4)
- Plcg1 (phospholipase C, gamma 1)
- Mylk (myosin, light polypeptide kinase)
- Cldn13 (claudin 13)
- Clec7a (C-type lectin domain family 7, member a)
- Src (src proto-oncogene, non-receptor tyrosine kinase)
- Duox2 (dual oxidase 2)
- Ptk2 (PTK2 protein tyrosine kinase 2)
- Ptger4 (prostaglandin E receptor 4 (subtype EP4))

Genes annotated directly: involved in, IEA; ISO (9):
Cldn1, Hras, Hbegf, Itgb1, Adra2a, Cldn3, Duox1, Actg1, Kank1

Genes annotated directly: involved in, ISS; IEA; ISO (4):
Anxa1, Prkce, Tmem97, Arfgef1

Further genes annotated to more specific terms (36):
Ano6 Apoh Cd36 Cpb2 Cxcr4 Emilin2 Enpp4 F12 F2 F2r F3 F7 Fermt1 Fermt2 Foxc2 Hif1a Hpse Hrg Mtor Nfe2l2 Plat Plau Plg Prdx2 Rreb1
S100a9 Serpine1 Serpinf2 Smoc2 St3gal4 Tbxa2r Thbs1 Vegfb Vtn Vwf Xbp1

GO term: positive regulation of wound healing
Any process that increases the rate, frequency, or extent of the series of events that restore integrity to a damaged tissue, following an injury.
Identifier: GO:0090303
Parent terms: is a regulation of wound healing; is a positive regulation of response to wounding
Regulates: positively regulates wound healing
Child terms with annotated genes: positive regulation of blood coagulation (26); positive regulation of vascular wound healing (6); positive regulation of wound healing, spreading of epidermal cells (4)
